wound
Homo sapiens, Harmonizome dataset GeneRIF Biological Term Annotations

Damage inflicted on the body as the direct or indirect result of an external force, with or without disruption of structural continuity. (Experimental Factor Ontology, EFO_0000546)

Set type: biological term
Association: gene-biological term associations from literature-supported statements describing functions of genes
Measurement: association by literature curation

Genes (316):
ABCC1 ADAM12 ADAM15 ADAM17 ADIPOQ ADORA2A ADRB2 AGER AHSG AKT1 ALCAM ALOX5 AMELX AMY1A ANGPT2 ANGPTL4 ANGPTL6 ANXA1 ANXA2 AQP1 AQP3 ARFGEF1 ARG1 ARL6IP1 ARNT
ATP2B4 AVP B4GALT7 BDNF BIRC3 BMP1 BMP2 BMP7 BRAP BSG CALML3 CALR CAMP CASP8 CAV1 CCL27 CCN2 CCN3 CCR3 CDC42 CDC42SE2 CDKN2A CDX2 CEACAM1 CEBPG
CFLAR CFTR CHUK CLEC7A COL1A1 COL3A1 COL6A1 COL7A1 CRABP2 CREB1 CTCF CTF1 CTNNAL1 CTNNB1 CTSB CTSD CTSF CTSG CXCL11 CXCL8 CXCR3 DCN DEFA1 DEFA3 DEFA5
DEFB4A DKK1 DMKN DPP4 DPT E2F3 EDN1 EFNB2 EGF EGFR ELANE ELAVL1 ENG EPAS1 EPB41 EPB41L4B EPO ERBB2 ETS1 F13A1 F2R F2RL1 FAP FAT1 FBN2
FBRS FGF2 FGF7 FGFBP1 FGFR1 FGFR1OP2 FGFR2 FGFR3 FGFR4 FLII FN1 FOS FOSB FRS2 FSTL1 GAS6 GJA1 GJB2 GJB6 GNAI1 GNAI2 GNAI3 GRN GSTP1 HBEGF
HFE HGF HIF1A HMGB1 HMOX1 HMOX2 HRAS HSP90AA1 HSP90AA2P HSPA4 HSPG2 ID1 IDE IFNA2 IFNB1 IFNG IFNL2 IGF1 IGF2 IGFBP5 IL10 IL19 IL1A IL1B IL2
IL22 IL24 IL33 IL6 IL6R IL6ST INS IQGAP1 ITGA3 ITGA6 ITGB1 ITGB4 ITGB6 JAK3 JUN JUNB JUND KANK1 KAT5 KCNN4 LAMA3 LAMA5 LAMB3 LAMC2 LARP6
LEP LGALS1 LGALS7 LRP1 LTF LUM LYPD3 MAP2K4 MAP3K1 MAPK1 MAPK14 MAPK3 MAPK8 MAPK8IP3 MAPK9 MATN2 MECP2 MERTK MFGE8 MIF MIR100 MIR198 MIR199A1 MIR199A2 MIR21
MIR210 MIR27B MIR483 MIR99A MIR99B MKI67 MME MMP1 MMP10 MMP12 MMP2 MMP9 MYO10 MYO9B NCK1 NCK2 NCOA3 NFKB1 NGF NGFR NOS1 NOTCH1 NOX1 NREP NRG1
NTS OXT P2RX7 PAK1 PAPPA PARP1 PCMT1 PDGFA PDGFB PDPN PEX2 PEX5L PGF PLAU PLAUR POSTN PPARD PPP3CA PRKCA PRKCB PRKCE PTEN PTK2B RAC1 RASSF1
REG3A RGS5 RHOA RHOC RIPK2 RIPK4 RLN2 ROCK1 ROCK2 RUNX2 RXFP1 SCARB1 SCG2 SDC1 SDC4 SERPINE1 SERPINH1 SIRT1 SLPI SOD2 SP1 SP3 SPARC SPRR2A SRC
SRSF6 STAT3 SYNPO TAC1 TCF7L2 TERT TFF1 TFF3 TGFB1 TGFBI TGFBR1 TGM2 THBS1 TIAM1 TIMP1 TIMP2 TIMP3 TLR2 TLR3 TLR4 TLR9 TNC TNF TNFAIP6 TNFSF10
TNFSF12 TNXB TP53 TP63 TREM1 VCAN VEGFA VEGFB VEGFC VIM VIP VSX1 VTN WNT7A ZBED6 ZFP36L1
